GO term: phosphatidylethanolamine biosynthetic process
Species: Candida tropicalis MYA-3404
Database: Gene Ontology annotations
Description: The chemical reactions and pathways resulting in the formation of phosphatidylethanolamine, any of a class of glycerophospholipids in which a phosphatidyl group is esterified to the hydroxyl group of ethanolamine.
Identifier: GO:0006646
Synonyms: phosphatidylethanolamine anabolism; phosphatidylethanolamine biosynthesis; phosphatidylethanolamine formation; phosphatidylethanolamine synthesis
Parent terms: is a phosphatidylethanolamine metabolic process; is a glycerophospholipid biosynthetic process
Aspect: biological process
Evidence codes: IEA electronic annotation

Genes annotated directly: acts upstream of or within, IEA (4):
- CHO1 (CDP-diacylglycerol-serine O-phosphatidyltransferase)
- CTRG_05003 (bifunctional diacylglycerol cholinephosphotransferase/ethanolaminephosphotransferase)
- PSD1 (phosphatidylserine decarboxylase 1)
- PSD2 (phosphatidylserine decarboxylase 2)
